Organism: Homo sapiens
Source: miEAA, miRWalk GO mature

microRNAs (4):
hsa-miR-204-5p hsa-miR-331-3p hsa-miR-615-3p hsa-miR-99b-3p

microRNA set: GO0010543 regulation of platelet activation
